face morphogenesis
Rattus norvegicus, Gene Ontology annotations

The process in which the anatomical structures of the face are generated and organized. The face is the ventral division of the head.

Identifier: GO:0060325
Parent terms: is a anatomical structure morphogenesis; part of head morphogenesis; part of face development
Aspect: biological process
Evidence codes: IBA biological aspect of ancestor; IEA electronic annotation; ISO sequence orthology; ISS sequence or structural similarity

Genes annotated directly (6):
- Nipbl (NIPBL, cohesin loading factor): involved in, IEA; ISO
- Tgfb3 (transforming growth factor, beta 3): involved in, ISS; ISO
- Rras (RAS related): involved in, IEA; ISO
- Msx1 (msh homeobox 1): acts upstream of or within, ISO | involved in, ISO
- Tgfb1 (transforming growth factor, beta 1): involved in, IEA; ISO
- Crispld2 (cysteine-rich secretory protein LCCL domain containing 2): involved in, IBA; IEA; ISO

Genes annotated directly: acts upstream of or within, ISO (25):
Nog, Lef1, Cdk2ap1, Tcf7l2, Sgpl1, Lrp6, Asph, Arid5b, Twist2, Ankrd11, Plekha1, Mmp2, Tbx1, Kat6a, Pdgfra, Zfp950l8, Csrnp1, Dkk1, Col1a1, Schip1, Dlx5, Tiparp, Ski, Pax9, Tfap2a

Genes annotated directly: involved in, ISO (9):
Stra6, Scx, Tgfb2, Crebbp, Rab3gap1, Ptpn11, Crispld1, Ep300, Prickle1
